microRNA set: negative regulation of natural killer cell chemotaxis (GO:2000502)
Species: Rattus norvegicus
Database: miEAA, GO Annotations indirect mature

microRNAs (2):
- rno-miR-27b-3p
- rno-miR-190a-5p
